# regulation of glycolytic process

Organism: Drosophila melanogaster
Source: Gene Ontology annotations
Aspect: biological process
Evidence codes: IBA biological aspect of ancestor; IGI genetic interaction; IMP mutant phenotype

Any process that modulates the frequency, rate or extent of glycolysis.

Genes annotated directly (3):
- Dg (Dystroglycan): involved in, IGI with Pgk PMID:21256839
- N (Notch): involved in, IMP PMID:26887408
- SNF4Agamma (SNF4/AMP-activated protein kinase gamma subunit): involved in, IBA

Further genes annotated to more specific terms (5):
- Trim9 (Tripartite motif containing 9)
- tn (thin)
- Uch (Ubiquitin carboxy-terminal hydrolase)
- Pfrx (6-phosphofructo-2-kinase)
- sima (similar)

Identifier: GO:0006110
Synonyms: regulation of glycolysis involved in cellular glucose homeostasis
Parent terms: is a regulation of purine nucleotide catabolic process; is a regulation of generation of precursor metabolites and energy; is a regulation of carbohydrate catabolic process; is a regulation of ATP metabolic process
Regulates: regulates glycolytic process
Child terms with annotated genes: negative regulation of glycolytic process (1); positive regulation of glycolytic process (4)
